Organism: Homo sapiens
Source: Gene Ontology annotations
Aspect: biological process
Evidence codes: IDA direct assay

Genes annotated directly (1):
- AGBL3 (AGBL carboxypeptidase 3): involved in, IDA PMID:25103237

GO term: protein side chain deglutamylation
The removal of a glutamate residue from the side chain of a protein. Glutamate side chains are added to glutamic acid residues within the primary protein sequence during polyglutamylation.
Identifier: GO:0035610
Synonyms: removal of posttranslational polyglutamylation
Parent terms: is a protein deglutamylation
